structural molecule activity
Pseudomonas aeruginosa PAO1, Gene Ontology annotations

The action of a molecule that contributes to the structural integrity of a complex.

Identifier: GO:0005198
Parent terms: is a molecular_function
Child terms with annotated genes: structural constituent of ribosome (57); structural constituent of chromatin (5)
Aspect: molecular function
Evidence codes: IEA electronic annotation

Genes annotated directly: enables, IEA (5):
flgI flgK flgL fliC fliE

Further genes annotated to more specific terms (62):
rplS rpsI rpsS rplL rpsN PA4671 rplD rpmI rpsO rpsH PA3600 rplM rpmB rpsL rpsM himA rplJ rpsG rpmJ1 rpsP rpmC rpsT PA3940 rplI rpsK
rpsD rpsU rpmF rpsA rplP rpmD rplB PA3601 rplR himD rplK rplA rplV rplF rpsQ rpsC rpmA rpsJ rplQ rplU rplW rplX rpmE PA5348 rpmG
rplC rplE rpmH rpsE PA5201 rpsR rplN rplT rpsB hupB rplO rpsF
